Organism: Mus musculus
Source: Enrichr library MGI Mammalian Phenotype Level 4 2024
Set type: genes associated with a phenotype
Resource: http://www.informatics.jax.org/

Genes (12):
Atp5if1, Bloc1s1, Bnip3l, Cdk5rap1, Ido1, Lamp2, Lhx8, Opa1, Pla2g6, Prkn, Pten, Trp53inp1

Gene list: Abnormal Mitophagy MP:0014046
